PMC2882531__F1
Homo sapiens, Harmonizome dataset PFOCR Pathway Figure Associations 2024

Retinoids for Treatment of Retinal Diseases (Pathway Figure Optical Character Recognition, )

Study: PMC2882531
Link: https://pfocr.wikipathways.org/figures/PMC2882531__F1.html
Set type: pathway
Association: protein-pathway associations extracted from figures in published literature
Measurement: association by literature curation

Genes (7):
- ABCA4 (ATP binding cassette subfamily A member 4)
- RDH8 (retinol dehydrogenase 8)
- RDH12 (retinol dehydrogenase 12)
- RPE65 (retinoid isomerohydrolase RPE65)
- LRAT (lecithin retinol acyltransferase)
- RPE (ribulose-5-phosphate-3-epimerase)
- RDH5 (retinol dehydrogenase 5)
